Organism: Homo sapiens
Source: miEAA, GO Annotations indirect mature

microRNAs (210):
hsa-miR-650 hsa-miR-877-3p hsa-miR-6512-5p hsa-miR-520g-3p hsa-miR-1-3p hsa-miR-875-3p hsa-miR-19a-5p hsa-miR-4768-3p hsa-miR-216b-3p hsa-miR-4756-5p hsa-miR-615-3p hsa-miR-664b-3p hsa-miR-3612 hsa-miR-320d hsa-miR-1321 hsa-miR-3619-5p hsa-miR-214-3p hsa-let-7d-5p hsa-miR-19b-2-5p hsa-miR-4446-5p hsa-miR-127-5p hsa-miR-6836-5p hsa-miR-222-3p hsa-miR-4483 hsa-miR-603
hsa-miR-511-3p hsa-miR-15b-5p hsa-miR-328-5p hsa-miR-519e-3p hsa-miR-527 hsa-miR-8485 hsa-miR-4475 hsa-miR-3659 hsa-miR-1303 hsa-miR-33b-3p hsa-miR-21-5p hsa-miR-5579-5p hsa-miR-125b-5p hsa-miR-548aa hsa-miR-4270 hsa-miR-761 hsa-miR-4447 hsa-miR-559 hsa-miR-6828-5p hsa-miR-6804-5p hsa-miR-885-5p hsa-miR-6795-5p hsa-miR-3160-3p hsa-miR-4472 hsa-miR-224-3p
hsa-miR-192-5p hsa-miR-421 hsa-miR-371b-3p hsa-miR-598-5p hsa-miR-5000-5p hsa-miR-182-5p hsa-miR-6880-5p hsa-miR-1271-5p hsa-miR-873-5p hsa-miR-6132 hsa-miR-520h hsa-miR-6808-5p hsa-miR-548z hsa-miR-147a hsa-miR-561-3p hsa-miR-488-3p hsa-miR-196a-5p hsa-miR-155-5p hsa-miR-6847-5p hsa-miR-6893-5p hsa-miR-454-3p hsa-miR-8088 hsa-miR-2113 hsa-miR-4658 hsa-miR-6799-5p
hsa-miR-34b-3p hsa-miR-647 hsa-miR-3151-5p hsa-miR-4500 hsa-miR-335-5p hsa-miR-3678-3p hsa-miR-6504-3p hsa-miR-130b-5p hsa-miR-4518 hsa-miR-7706 hsa-miR-6818-5p hsa-miR-7150 hsa-miR-661 hsa-miR-122-5p hsa-miR-3919 hsa-miR-3613-3p hsa-miR-518a-5p hsa-miR-6838-5p hsa-miR-6811-5p hsa-miR-6790-5p hsa-miR-3174 hsa-miR-548ac hsa-miR-4429 hsa-miR-320a-3p hsa-miR-6892-5p
hsa-miR-1266-5p hsa-miR-1293 hsa-miR-215-5p hsa-miR-7151-3p hsa-miR-4455 hsa-miR-6722-3p hsa-miR-1909-3p hsa-miR-5696 hsa-miR-4705 hsa-miR-297 hsa-miR-16-5p hsa-miR-6835-3p hsa-miR-7847-3p hsa-miR-6867-5p hsa-miR-6745 hsa-miR-9-3p hsa-miR-491-5p hsa-miR-6885-5p hsa-miR-203a-3p hsa-miR-8068 hsa-miR-4257 hsa-miR-3664-3p hsa-miR-4458 hsa-miR-6752-5p hsa-miR-558
hsa-miR-4739 hsa-miR-4443 hsa-miR-124-3p hsa-miR-7-5p hsa-miR-1827 hsa-miR-4487 hsa-miR-4635 hsa-miR-6165 hsa-miR-6754-5p hsa-miR-548ap-3p hsa-miR-548t-3p hsa-miR-320b hsa-miR-186-3p hsa-miR-34a-5p hsa-miR-7109-5p hsa-miR-6511b-5p hsa-miR-18a-5p hsa-miR-8065 hsa-let-7a-5p hsa-miR-195-5p hsa-miR-424-5p hsa-miR-4670-3p hsa-let-7f-5p hsa-let-7b-5p hsa-miR-6842-5p
hsa-miR-574-5p hsa-miR-1183 hsa-let-7e-5p hsa-miR-503-5p hsa-miR-940 hsa-let-7g-5p hsa-miR-4651 hsa-miR-7110-5p hsa-miR-6853-3p hsa-miR-363-5p hsa-let-7c-5p hsa-miR-4639-5p hsa-miR-331-3p hsa-miR-19b-1-5p hsa-let-7i-5p hsa-miR-656-5p hsa-miR-223-5p hsa-miR-193b-3p hsa-miR-6854-5p hsa-miR-6499-3p hsa-miR-34c-3p hsa-miR-371a-3p hsa-miR-4735-3p hsa-miR-4700-3p hsa-miR-548h-3p
hsa-miR-6741-5p hsa-miR-6782-5p hsa-miR-515-3p hsa-miR-6742-5p hsa-miR-548d-3p hsa-miR-6796-5p hsa-miR-2052 hsa-miR-608 hsa-miR-769-3p hsa-miR-323a-5p hsa-miR-4433b-3p hsa-miR-579-3p hsa-miR-218-5p hsa-miR-5010-3p hsa-miR-567 hsa-miR-3646 hsa-miR-96-5p hsa-miR-548bb-3p hsa-miR-18b-5p hsa-miR-3978 hsa-miR-3973 hsa-miR-2467-3p hsa-miR-3662 hsa-miR-4441 hsa-miR-320c
hsa-miR-18a-3p hsa-miR-31-5p hsa-miR-6080 hsa-miR-98-5p hsa-miR-324-5p hsa-miR-6887-5p hsa-miR-497-5p hsa-miR-522-3p hsa-miR-4433a-3p hsa-miR-15a-5p

microRNA set: costamere (GO:0043034)
